# ZSCAN12 (zinc finger and SCAN domain containing 12)

Organism: Homo sapiens
Source: ChEA3 tissue library, muscle
Content: genes co-expressed with the factor in samples of this tissue

Co-expressed genes (300):
CAND1, ZC3H14, SMARCAD1, USP6NL, ZNF286A, AQR, FER, CEP290, HACD3, ZNF28, RP11-382A20.3, CEP78, SENP1, SS18, DDX18, VIRMA, DNAH14, TPR, DDX52, CFAP97, CEP57, SRGAP2C, ZNF260, TMEM41B, CDC27,
ZDHHC13, REST, KIF2A, SNX14, DNAJC10, ZFR, MIB1, PANK3, CSNK1G3, WDR11, PHTF1, POLI, BBX, PLEKHA5, CEP162, PLEKHA8, ZNF329, RANBP17, SIKE1, MIS18BP1, APPBP2, CEP295, SMARCA5, CTDSPL2, ZNF525,
NSD3, MAP9, GDI2, POT1, PRPF40A, MATR3, SLC39A10, PIK3C2A, DHX15, TP53BP1, CAPRIN1, GNAI3, DOCK7, LDAH, CEP135, N4BP2, GOLGB1, E2F5, THOC2, RPGRIP1L, RBM12, CEP120, WDR41, AP3B1, POGK,
ZNF69, ADNP2, RBBP9, RSF1, DNAJB14, TRPC1, TOPORS, TASOR, GMPS, CNOT2, SPIN1, ZNF280C, TLCD5, ZNF813, SCLT1, PHF6, TAF2, SLC35A5, MSH6, S100PBP, ZNF12, TBCK, TEX10, RIMOC1, CCDC14,
PHF14, ZNF624, SF3B1, PKN2, SPRING1, ZMYM1, DCAF17, KLHL9, DIS3, CHML, TRIM33, NFXL1, VPS35, COG6, KIAA0753, SUDS3, XRN2, BRCA2, ZNF184, IFT81, PAFAH1B2, RBBP8, ACTR8, SUCO, LCA5,
ZFP82, PPIP5K2, ATP7A, CMTR2, ACAP2, TRIM59, PPP1R12A, DCTN5, SLC36A4, CLTC, WDR48, LEMD3, ZNF616, RSPRY1, GNB4, CEP170, SMAD5, NRAS, ARID4B, RLIM, KCTD1, CYP51A1, LRRC58, ASCC3, WNK3,
GNL2, MED17, SET, ZNF614, PSD3, ASB7, KATNAL1, KIAA1586, SUPT20H, UGGT2, TBL1XR1, FBXO22, FUBP1, TARS1, ELMOD2, RTKN2, ZNF627, KDM5B, ZC2HC1A, PDS5A, ZNF468, VPS54, ZKSCAN8, ITCH, PTPN13,
MANEA, SPAG16, KNTC1, TMTC3, ZZZ3, BRIP1, HACE1, NUDT21, PLCXD2, SUZ12, PBRM1, PIGM, LRRCC1, CPSF3, FIP1L1, RO60, ABI2, LEPROTL1, TRPM7, SPICE1, ZNF649, CCDC88A, LMBR1, TDP1, ALDH7A1,
MEX3C, KLHL42, FADS1, TMEM170A, THG1L, PAPOLA, NECAP1, ATP11B, TTC3, VPS41, TMEM67, DDX50, SLC39A9, MYO6, POFUT3, STAM2, ROCK1, TMEM183A, USP33, CENPL, COPB2, ZBTB41, DIP2B, JADE3, EXOC5,
GPATCH2, DTD2, CCNT2, PRPSAP2, CHEK1, SLF1, ATF6, TMEM263, SLC30A6, BRWD3, NUP107, UBXN7, LSM11, PRKCI, DCAF16, CDC23, SOCS4, ATR, COPB1, CDK14, FNDC3A, ADAM10, ARL5B, SRPK2, TOM1L1,
CEP97, SLC71A1, SPIN3, MAPK1IP1L, HS2ST1, RYK, LPGAT1, ARPC5, MTAP, DYNC2H1, ETNK1, SINHCAF, PPHLN1, TRIM2, CPAP, ETAA1, SRBD1, DCAF13, SP3, SLC31A1, CC2D2A, WRN, XRCC5, ZNF544, ADD3,
TAF1B, STXBP4, AKAP11, SLC33A1, CHEK2, WDHD1, SELENOI, MOB1A, MOSPD2, DCLRE1C, PHLPP2, SRGAP2B, RP11-722G7.1, MPHOSPH9, KIF3A, ZNF610, TMEM135, TMEM167A, ATF2, DZIP1L, BOD1L1, RBMS1, APAF1, MAGI3, POLQ
